Organism: Homo sapiens
Source: miEAA, NPInter precursor

microRNAs (3):
hsa-mir-181c, hsa-mir-24-1, hsa-mir-181d

microRNA set: RP11-94L15.2
